microRNA set: Src
Species: Mus musculus
Database: miEAA, NPInter mature

microRNAs (4):
mmu-miR-547-3p, mmu-miR-674-3p, mmu-miR-150-3p, mmu-miR-15a-3p
